Organism: Homo sapiens
Source: UniBind robust binding sites (part 1 of 2)
Method: ChIP-seq peaks with a well-placed motif match, within 1000 bases of a transcription start site; from most of the collection's experiments

Genes with a site, most supported first (4756):
LINC01409, ENSG00000291215, SDF4, B3GALT6, AURKAIP1, CCNL2, MRPL20-AS1, ATAD3B, ATAD3A, PRKCZ, PRKCZ-DT, MORN1, RER1, TPRG1L, AL513320.1, WRAP73, KCNAB2, NPHP4, RPL22, ZBTB48, CAMTA1, ENSG00000237436, ERRFI1, ENSG00000238290, RERE,
ENO1, ENO1-AS1, LZIC, NMNAT1, AL357140.2, UBE4B, KIF1B, PGD, DFFA, SRM, MTOR, MIIP, PRDM2, TMEM51, TMEM51-AS1, ENSG00000237301, RNU1-1, AL137802.2, ENSG00000285853, BX284668.6, ENSG00000290122, MFAP2, AL049569.1, ALDH4A1, DDOST,
SH2D5, AL663074.1, ECE1, ZBTB40, HNRNPR, ZNF436, ZNF436-AS1, E2F2, RPL11, FUCA1, PNRC2, STPG1, NIPAL3, SRRM1, RHCE, MACO1, MAN1C1, STMN1, MIR3917, EXTL1, CEP85, UBXN11, HMGN2, PIGV, GPATCH3,
NUDC, TENT5B, SLC9A1, WDTC1, ENSG00000224311, TMEM222, WASF2, IFI6, FAM76A, AL020997.5, RPA2, ATP5IF1, ENSG00000290123, AL353622.2, SESN2, TAF12, AL360012.1, RNU11, YTHDF2, ENSG00000289291, EPB41, LINC01778, PUM1, SNRNP40, ZCCHC17,
PEF1, ENSG00000235790, AC114488.3, TXLNA, HDAC1, BSDC1, ENSG00000254553, ZBTB8B, RBBP4, TSLIG1, AK2, AZIN2, PHC2, ZSCAN20, SMIM12, SFPQ, NCDN, KIAA0319L, CLSPN, MNMIP1, STK40, OSCP1, MRPS15, AIRIM, CDCA8,
MTF1, ENSG00000230955, INPP5B, UTP11, RRAGC, RRAGC-DT, HPCAL4, CAP1, NFYC, ENSG00000272145, CTPS1, ENSG00000204060, RIMKLA, CCDC30, PPIH, YBX1, ENSG00000285728, ZNF691, ZNF691-DT, ENSG00000288955, CDC20, CDC20-DT, MED8, SZT2, KDM4A,
ENSG00000284989, ST3GAL3, ENSG00000236200, IPO13, ENSG00000288573, DPH2, DMAP1, ERI3, TMEM53, ARMH1, UROD, HECTD3, TOE1, MUTYH, TESK2, ENSG00000288208, GPBP1L1, TMEM69, PIK3R3, RAD54L, LRRC41, UQCRH, EFCAB14, STIL, ELAVL4,
CDKN2C, FAF1, EPS15, OSBPL9, NRDC, ORC1, PRPF38A, GLIS1, MRPL37, CYB5R5, SSBP3, TTC4, PARS2, DHCR24, ENSG00000233203, AC096536.2, PLPP3, JUN, LOC101926907, ENSG00000290013, ENSG00000237352, NFIA, USP1, ITGB3BP, EFCAB7,
GADD45A, CTH, ACADM, ENSG00000230863, DNAJB4, AC103591.3, ADGRL2, RPF1, SSX2IP, DNAI3, HS2ST1, SELENOF, LMO4, PKN2, PKN2-AS1, KYAT3, RBMXL1, LRRC8D, ENSG00000272931, ZNF326, ENSG00000228175, TMED5, CCDC18, BCAR3, MIR760,
AL049796.1, SLC44A3-AS1, CNN3, ENSG00000235501, MIR137HG, DBT, ENSG00000230287, EXTL2, AC104506.1, PRPF38B, ENSG00000290126, SORT1, PSMA5, RBM15, RBM15-AS1, LRIF1, AL360270.3, INKA2, INKA2-AS1, CTTNBP2NL, LRIG2, LRIG2-DT, MAGI3, DCLRE1B, AP4B1,
NRAS, SLC22A15, TTF2, CD101-AS1, TRIM45, SRGAP2C, RUMY2, LIX1L-AS1, RBM8A, ENSG00000280778, ENSG00000289565, LIX1L, POLR3GL, ANKRD34A, TXNIP, RNVU1-6, ENSG00000233396, AC239799.2, LOC124904613, ENSG00000287978, H2BC18, H3C13, H2AC20, H2BC21, BOLA1,
H2AC21, SF3B4, OTUD7B, VPS45, ENSG00000285184, ANP32E, RNU2-17P, RPRD2, TARS2, FALEC, ENSA, LOC112268239, GOLPH3L, CDC42SE1, MLLT11, LYSMD1, ENSG00000163156, PIP5K1A, PSMD4, ZNF687, ZNF687-AS1, RFX5, RFX5-AS1, POGZ, CELF3,
TDRKH, TDRKH-AS1, ILF2, INTS3, GATAD2B, LOC101928059, SLC39A1, AL358472.4, CREB3L4, RAB13, ENSG00000285641, PMVK, AL451085.1, PBXIP1, SHC1, CKS1B, FLAD1, ZBTB7B, ENSG00000289103, EFNA4, EFNA4-EFNA3, GBA1, FDPS, RUSC1, RUSC1-AS1,
MSTO1, AL353807.2, ENSG00000203761, KHDC4, SLC25A44, PMF1, PMF1-BGLAP, TMEM79, SMG5, TSACC, CCT3, MIR9-1HG, MEF2D, ENSG00000288835, ENSG00000289593, HDGF, DUSP23, IGSF9, PEX19, PPOX, ENSG00000290115, NDUFS2, TOMM40L, AL592295.4, AL592295.5,
DDR2, RGS4, RGS5, PBX1, AL356441.1, MGST3, MPZL1, MPC2, ATP1B1, BLZF1, NME7, SLC19A2, Z99572.1, SCYL3, GORAB, GORAB-AS1, VAMP4, METTL13, SUCO, KLHL20, DARS2, CENPL, RC3H1, RC3H1-DT, CACYBP,
LOC105371622, BRINP2, FAM20B, TOR1AIP1, AL353708.3, IER5, ENSG00000289589, GLUL, RGL1, ARPC5, EDEM3, SWT1, TRMT1L, TPR, ODR4, RGS2, RO60, UCHL5, KCNT2, ASPM, ZBTB41, ENSG00000290127, NEK7, ENSG00000229989, KIF14,
TMEM9, LMOD1, TIMM17A, UBE2T, ACTG1P25, ENSG00000291234, TMEM183A, PPP1R15B, ENSG00000288934, DSTYK, TMCC2, NUAK2, NUCKS1, SLC41A1, ENSG00000286619, RUMY1, SRGAP2, CD46, RCOR3, SLC30A1, NEK2, NEK2-DT, DTL, INTS7, PPP2R5A,
LINC02608, VASH2, CENPF, ESRRG, DUSP10, MIA3, SEPTIN7P13, ENSG00000291068, NVL, WDR26, LBR, SRP9, PYCR2, ENSG00000255835, H3-3A, ENSG00000272562, COQ8A, CDC42BPA, ZNF678, TRIM11, AL139288.1, H2AC25, H2BC26, H2BC27P, COG2,
SIPA1L2, ENSG00000228044, ARID4B, GGPS1, TBCE, LYST, MTR, FMN2, FH, ZBTB18, ENSG00000289055, HNRNPU, BX323046.1, TFB2M, CNST, ZNF695, ZNF669, ENSG00000286747, ENSG00000290683, ZNF672, LARP4B, GTPBP4, AL359878.1, WDR37, IDI1,
PITRM1, KLF6, ENSG00000288755, AKR1E2, NET1, TASOR2, GDI2, AL596094.1, FBH1, ANKRD16, GATA3-AS1, UPF2, DHTKD1, MCM10, CDNF, HSPA14, MSANTD7, DCLRE1C, MEIG1, ACBD7, RSU1, LOC105376435, NSUN6, ARHGAP21, ENKUR,
THNSL1, GPR158, MPP7, ENSG00000282996, BAMBI, SVIL-AS1, LOC105376473, ENSG00000289412, EPC1, ZNF37A, ENSG00000283930, LOC441666, LINC00839, LINC01518, ZFAND4, CSTF2T, DKK1, PRKG1-AS1, ZWINT, LOC124902546, IPMK, CISD1, CDK1, JMJD1C, DNAJC12,
DDX50, KIFBP, TSPAN15, TYSND1, LRRC20, DDIT4, DDIT4-AS1, MCU, BMS1P4-AGAP5, GLUD1P3, BMS1P4, ENSG00000290737, ZSWIM8, NDST2, ENSG00000272916, VCL, ADK, KAT6B, VDAC2, POLR3A, AC012560.1, GHITM, WAPL, WAPL-DT, MINPP1,
MIR4678, ENSG00000286445, ATAD1, CFL1P1, IFIT2, LOC124902477, PANK1, KIF20B, AL157400.3, PPP1R3C, TNKS2, TNKS2-DT, CEP55, SORBS1, TCTN3, CCNJ, ARHGAP19, ARHGAP19-SLIT1, ZDHHC16, EXOSC1, HOGA1, ENSG00000249967, MORN4, PI4K2A, AVPI1,
GOT1, GOT1-DT, ENTPD7, AL133353.1, CWF19L1, SCD, ENSG00000231188, OLMALINC, ENSG00000289301, HIF1AN, SLF2, AL138762.1, SFXN3, PDZD7, LDB1, PPRC1, GBF1, NFKB2, FBXL15, ACTR1A, SUFU, TRIM8, ARL3, SFXN2, ENSG00000166272,
CNNM2, LOC107984265, PDCD11, ATP5MK, CFAP43, GSTO2, MIR4482, MXI1, PDCD4, ENSG00000203497, SHOC2, BBIP1, GPAM, ZDHHC6, VTI1A, CCDC186, MIR2110, PDZD8, LINC02944, FAM204A, LINC00867, CACUL1, NANOS1, LINC03036, WDR11,
WDR11-DT, BUB3, AL731577.2, ENSG00000289280, MKI67, C10orf143, HRAS, RASSF7, LMNTD2, MIR210, MIR210HG, RPLP2, AP006623.1, KCNQ1OT1, NAP1L4, ZNF195, NUP98, PGAP2, TRIM68, FHIP1B, CNGA4, ZNF214, NLRP14, EIF3F, ZNF143,
ZNF143-AS1, EIF4G2, LOC101928053, ZBED5, ZBED5-AS1, GALNT18, BMAL1, ENSG00000290083, BTBD10, FAR1, ENSG00000254791, PSMA1, ENSG00000256206, CYP2R1, NUCB2, HPS5, GTF2H1, TMEM86A, ZDHHC13, E2F8, NAV2, ENSG00000270607, FANCF, KIF18A, METTL15,
ELP4, IMMP1L, ABTB2, CAT, LRRC4C, API5, HSD17B12, ALKBH3, ENSG00000246250, PRDM11, PEX16, CKAP5, LRP4-AS1, ARFGAP2, SLC39A13, SLC39A13-AS1, FNBP4, MIR130AHG, ZDHHC5, MED19, TMX2, TMX2-CTNND1, CTNND1, LPXN, ZFP91,
ENSG00000255073, FAM111B, ENSG00000289635, OSBP, ENSG00000255139, PRPF19, ENSG00000257052, VPS37C, FADS1, MIR1908, BEST1, INCENP, AP002793.1, TUT1, ENSG00000255508, MTA2, INTS5, SNORA57, CSKMT, ENSG00000255432, C11orf98, BSCL2, TTC9C, HNRNPUL2, HNRNPUL2-BSCL2,
ZBTB3, STX5, STX5-DT, RTN3, COX8A, ENSG00000256100, STIP1, ENSG00000289486, DNAJC4, FKBP2, LOC114841035, PPP1R14B, PPP1R14B-AS1, BAD, GPR137, PRDX5, TRMT112, NRXN2, SF1, ENSG00000269038, MAP4K2, EHD1, ATG2A, ARL2, ARL2-SNX15,
TM7SF2, AP003068.1, SYVN1, TIGD3, ENSG00000289231, FRMD8, ENSG00000279243, AP000769.6, TALAM1, MAP3K11, PCNX3, SNX32, CFL1, FIBP, SF3B2, YIF1A, DPP3, ENSG00000255517, ZDHHC24, ACTN3, RBM14, RBM14-RBM4, RBM4, RBM4B, PC,
KDM2A, POLD4, AP003419.2, RAD9A, AIP, CDK2AP2, ENSG00000289343, NDUFS8, GLTC1, CHKA, ENSG00000255236, PPP6R3, TPCN2, PPFIA1, ENSG00000289074, DHCR7, DHCR7-DT, RNF121, XNDC1N, XNDC1N-ZNF705EP-ALG1L9P, NUMA1, LRRC51, LRTOMT, LAMTOR1, ANAPC15,
ARAP1, STARD10, FCHSD2, FAM168A, RAB6A, AP002770.1, UCP2, AP003717.4, PGM2L1, AP001372.1, AP001085.1, MIR548AL, LIPT2, LIPT2-AS1, SPCS2, XRRA1, SERPINH1, UVRAG, ENSG00000255507, EMSY, EMSY-DT, TSKU, TSKU-AS1, RSF1, AAMDC,
INTS4, NDUFC2, NDUFC2-KCTD14, PRCP, DDIAS, RAB30, RAB30-DT, PCF11, DLG2, TMEM126B, TMEM126A, CCDC89, FZD4, FZD4-DT, CTSC, LOC101929174, MRE11, ANKRD49, CWC15, KDM4D, SESN3, ENSG00000245552, FAM76B, CEP57, MAML2,
CEP126, MSANTD4, AASDHPPT, KBTBD3, SLC35F2, RAB39A, NPAT, ATM, C11orf65, DDX10, ENSG00000287245, DIXDC1, PIH1D2, NKAPD1, TTC12, TTC12-DT, RBM7, C11orf71, ENSG00000255663, CADM1, PCSK7, RNF214, CEP164, AP000892.1, HYOU1,
HMBS, H2AX, HINFP, RNF26, USP2, USP2-AS1, SC5D, HSPA8, AP000926.2, ZNF202, ENSG00000290080, TMEM218, ENSG00000289631, STT3A, ENSG00000149557, HYLS1, FOXRED1, SRPRA, DCPS, TIRAP-AS1, ENSG00000257271, PRDM10, PRDM10-DT, APLP2, IGSF9B,
VPS26B, NCAPD3, CCDC77, AC006205.1, ADIPOR2, ITFG2, ITFG2-AS1, ENSG00000258325, TULP3, TIGAR, FERRY3, RAD51AP1, VAMP1, NCAPD2, MRPL51, IFFO1, ING4, AC125494.1, ZNF384, ENSG00000289303, COPS7A, AC125494.3, ENSG00000288814, CDCA3, USP5,
C12orf57, RNU7-1, U47924.2, EMG1, PHB2, ENSG00000290146, LPCAT3, CLSTN3, AC018653.3, CDKN1B, APOLD1, HEBP1, HTR7P1, AC023790.2, ATF7IP, ENSG00000244573, ENSG00000290040, H4C16, H2AJ, ENSG00000289909, WBP11, C12orf60, RECQL, GOLT1B, ETNK1,
ETNK1-DT, ITPR2, PPFIBP1, ERGIC2, ENSG00000233381, ALG10, ABCD2, CNTN1, ENSG00000273015, ENSG00000269514, KANSL2, DDX23, RND1, PRKAG1, LMBR1L, TUBA1A, TROAP, PRPF40B, FMNL3, TMBIM6, RACGAP1, SMARCD1, COX14, AC074032.1, TMT1A,
ENSG00000289695, SLC11A2, LETMD1, TFCP2, DAZAP2, SLC4A8, SLC4A8-AS1, SPRYD3, ESPL1, SP1, PRR13, ENSG00000257379, TARBP2, AC023509.3, ATF7, ATF7-NPFF, HOXC10, ENSG00000251151, ENSG00000273049, HOXC9, HOXC-AS1, HOXC6, HOXC4, CBX5, HNRNPA1,
ENSG00000289154, COPZ1, ENSG00000289854, ORMDL2, SARNP, DNAJC14, TMEM198B, CDK2, PMEL, AC025162.1, RAB5B, SUOX, RPL41, ESYT1, AC034102.6, MYL6, MYL6B-AS1, NABP2, COQ10A, PAN2, STAT2, ATP5F1B, NEMP1, DDIT3, LOC128125814,
OS9, TSPAN31, USP15, MIR6125, MIRLET7IHG, AC048341.2, TBC1D30, GNS, ENSG00000288591, LEMD3, LOC124902953, CAND1, SAXO6, CCT2, MIR3913-1, MIR3913-2, FAABTP, CAPS2, KRR1, NAP1L1, E2F7, SYT1, LRRIQ1, TSPAN19, DUSP6,
ENSG00000139323, POC1B-GALNT4, ATP2B1, ATP2B1-AS1, LINC01619, BTG1, ENSG00000245904, EEA1, VEZT, FGD6, SNRPF, SNRPF-DT, LTA4H, LINC02453, TMPO, TMPO-AS1, SLC25A3, GAS2L3, WASHC3, NUP37, PARPBP, HSP90B1, TTC41P, MIR3652, TDG,
UQCC6, ENSG00000288744, NFYB, C12orf75, MTERF2, CRY1, AC078929.1, FICD, LINC01498, SART3, USP30, UNG, MVK, MMAB, FAM222A, GLTP, AC007834.1, C12orf76, GPN3, FAM216A, VPS29, RAD9B, ENSG00000278993, BRAP, ACAD10,
TRAFD1, RPH3A, DDX54, RITA1, DRC10, TPCN1, LINC01234, RBM19, TBX3, MED13L, AC079384.2, SPRING1, RNFT2, TAOK3, CIT, RPLP0, PXN-AS1, RNU4-2, RNU4-1, DYNLL1, NRAV, POP5, MLEC, ANAPC5, RNF34,
RHOF, LINC01089, LINC02985, DIABLO, RSRC2, KNTC1, MPHOSPH9, MTRFR, KMT5A, TMED2, ENSG00000247373, AC073593.2, SLC15A4, AC131212.1, PXMP2, POLE, ENSG00000256632, CHFR, ENSG00000236617, MPHOSPH8, ZMYM5, AL355001.2, ZMYM2, MIPEPP3, LOC101928764,
MICU2, RNF6, AL138966.2, WASF3, MTIF3, ENSG00000289827, LNX2, ENSG00000186184, SLC46A3, HMGB1, AL353648.1, HSPH1, PDS5B, STARD13, AL627232.1, NBEA, MAB21L1, PROSER1, NHLRC3, FOXO1, MRPS31, AKAP11, AL162713.2, ENSG00000226519, SMIM2-AS1,
GTF2F2, COG3, FNDC3A, CAB39L, SETDB2, WDFY2, ATP7B, ALG11, MRPS31P5, VPS36, CKAP2, CKAP2-DT, ENSG00000250299, ENSG00000273784, ENSG00000237092, ENSG00000288765, DIAPH3, TDRD3, PCDH9, DACH1, BORA, MZT1, DIS3, PIBF1, KLF5,
UCHL3, ENSG00000261553, GPR180, DNAJC3, DNAJC3-DT, MBNL2, RAP2A, AL442067.3, ENSG00000280734, TMTC4, ENSG00000289594, FGF14, TPP2, BIVM, POGLUT2, BIVM-ERCC5, EFNB2, IRS2, AL162497.1, ING1, CDC16, CHAMP1, CCNB1IP1, OSGEP, APEX1,
PIP4P1, PNP, ANG, METTL17, HNRNPC, CHD8, TOX4, RAB2B, RBM23, ENSG00000237054, PRMT5, PRMT5-DT, ENSG00000280129, HOMEZ, BCL2L2, PPP1R3E, PABPN1, NGDN, DCAF11, NRL, EMC9, REC8, IPO4, AL136295.17, CHMP4A,
ENSG00000254692, TINF2, ENSG00000289979, NFATC4, SDR39U1, ENSG00000258744, NOVA1, NOVA1-DT, SCFD1, HEATR5A, HEATR5A-DT, NUBPL, ENSG00000257155, INSM2, BRMS1L, AL162311.3, MBIP, AL132857.1, PNN, PNN-AS1, FKBP3, FANCM, RPL36AL, MGAT2, TRIM9,
RTRAF, NID2, TXNDC16, GPR137C, STYX, CDKN3, CGRRF1, SOCS4, WDHD1, DLGAP5, FBXO34, FBXO34-AS1, PSMA3, ARID4A, PSMA3-AS1, TIMM9, KIAA0586, SIX1, MNAT1, HIF1A, ENSG00000258777, PPP2R5E, ENSG00000261242, WDR89, LOC105370532,
MTHFD1, ENSG00000234911, HSPA2, FNTB, FUT8, ENSG00000276116, GPHN, PALS1, ATP6V1D, EIF2S1, RDH11, ZFYVE26, RAD51B, ACTN1, ACTN1-DT, EXD2, COX16, ADAM21, SYNJ2BP, SYNJ2BP-COX16, MED6, MAP3K9, MAP3K9-DT, DPF3, DCAF4,
ENSG00000133961, AC005280.1, COQ6, FAM161B, ALDH6A1, LIN52, NPC2, ISCA2, EIF2B2, ACYP1, AF111167.1, ENSG00000289340, TTLL5, ERG28, POMT2, GSTZ1, AHSA1, VIPAS39, SPTLC2, CEP128, GTF2A1, GTF2A1-AS1, STON2, SEL1L, EFCAB11,
ENSG00000259053, NRDE2, ENSG00000275198, LINC00642, LINC02317, TTC7B-AS2, LINC02321, RPS6KA5, ATXN3, LGMN, UBR7, GON7, OTUB2, DDX24, IFI27L1, DICER1, DICER1-AS1, GLRX5, SNHG10, VRK1, CCNK, SETD3, YY1, ENSG00000258982, SLC25A29,
WARS1, WDR25, PPP2R5C, ENSG00000259088, AL118558.3, ENSG00000289482, EIF5, ENSG00000291313, MARK3, ZFYVE21, XRCC3, CDCA4, TEDC1, MKRN3, ENSG00000260159, ENSG00000291258, ARHGAP11B-DT, ARHGAP11B, FAN1, KLF13, FMN1, LOC105370759, EMC7, PGBD4, AQR,
FSIP1, LOC105370941, SRP14, SRP14-DT, IVD, BAHD1, RPUSD2, KNL1, CHAC1, EXD1, CHP1, OIP5-AS1, OIP5, NUSAP1, EHD4, PLA2G4E-AS1, TTBK2, TP53BP1, MAP1A, SERF2, FRMD5, B2M, PATL2, TRIM69, AC051619.4,
AC051619.7, SHF, AC051619.8, SLC28A2-AS1, AC051619.11, AFG2B, CEP152, ENSG00000259700, SHC4, EID1, GALK2, COPS2, ENSG00000259467, MYO5C, ATOSA, MNS1, LINC03065, ADAM10, ENSG00000286897, CCNB2, MYO1E, ICE2, RORA-AS1, RAB8B, HERC1,
SNX1, CIAO2A, PPIB, PCLAF, ENSG00000259316, PIF1, AC013553.3, PDCD7, SMAD6, AAGAB, IQCH, RNU6-1, SKOR1-AS1, FEM1B, ENSG00000260657, ANP32A, GLCE, KIF23, KIF23-AS1, TLE3, UACA, MYO9A, SENP8, PKM, HEXA,
HEXA-AS1, ENSG00000260729, AC090826.2, ARID3B, ENSG00000275527, SCAMP2, PRMT2IP, SIN3A, AC105137.2, IMP3, AC105020.6, ISL2, RCN2, TSPAN3, LINGO1, HYKK, MORF4L1, ZFAND6, CFAP161, STARD5, LOC105370921, WHAMM, RAMAC, C15orf40, ENSG00000260608,
ENSG00000288850, ZSCAN2, ENSG00000176700, ENSG00000291159, AKAP13, MIR7706, KLHL25, AEN, ABHD2, AC013565.3, FANCI, POLG, POLG-DT, TICRR, AP3S2, ZNF774, BLM, CRTC3-AS1, RCCD1, ENSG00000258384, PRC1, ENSG00000272888, ENSG00000288872, CHD2, MIR3175,
ARRDC4, TTC23, LRRC28, LYSMD4, ADAMTS17, LINS1, ASB7, SELENOS, POLR3K, SNRNP25, MRPL28, RAB40C, JMJD8, RPUSD1, CHTF18, UBE2I, AC120498.9, BAIAP3, UNKL-AS1, CRAMP1, IFT140, JPT2, NUBP2, SPSB3, HAGH,
FAHD1, MSRB1, RPS2, ENSG00000255198, ENSG00000255513, SNORA78, TRAF7, SNORD60, SNHG19, ENSG00000281010, PGP, CCNF, FLYWCH2, ENSG00000289222, ENSG00000289281, ZNF213, ZNF213-AS1, ZNF200, LINC00921, ENSG00000290183, ZNF263, ZNF174, ZSCAN32, NAA60, ZNF597,
ENSG00000263212, CORO7-PAM16, CORO7, MGRN1, NUDT16L1, DNAAF8, ANKS3, ROGDI, UBN1, GLYR1, ABAT, HAPSTR1, DEXI, RMI2, LOC105371083, ZC3H7A, AC010654.1, GSPT1, MRTFB, RRN3, ENSG00000260735, NDE1, CEP20, ARL6IP1, ENSG00000260342,
SMG1, ENSG00000260352, COQ7, COQ7-DT, GDE1, METTL9, UQCRC2, AC092119.2, CDR2, CDR2-DT, UBFD1, EARS2, PALB2, DCTN5, PLK1, ENSG00000262587, LCMT1P1, LCMT1, LCMT1-AS1, NSMCE1, NSMCE1-DT, KATNIP, GTF3C1, ATXN2L, AC145285.6,
ATP2A1, ATP2A1-AS1, NFATC2IP, KIF22, PAGR1, CDIPT, CDIPTOSP, AC120114.2, ALDOA, AC093512.1, YPEL3, YPEL3-DT, TBC1D10B, DCTPP1, SEPHS2, ZNF747, ZNF747-DT, ENSG00000261459, ZNF688, AC002310.2, ZNF785, AC093249.2, ZNF689, ENSG00000289491, ENSG00000288983,
PRR14, FBRS, PHKG2, RNF40, CFAP119, ENSG00000280211, ORAI3, ENSG00000261487, SETD1A, AC135048.3, TGFB1I1, ENSG00000280132, AC074050.2, CLUHP3, KRABD5, ZNF267, AC018558.1, ENSG00000269622, SHCBP1, VPS35, ORC6, CNEP1R1, CYLD, CYLD-AS1, MIR3181,
CHD9, AKTIP, IRX3, ENSG00000245694, OGFOD1, NUDT21, NUP93, NUP93-DT, HERPUD1, RSPRY1, PSME3IP1, ARL2BP, CCDC102A, KATNB1, CFAP20, ENSG00000260927, NDRG4, CNOT1, PDP2, MATCAP1, ACD, PARD6A, PSKH1, AC020978.4, PLA2G15,
RNU4-30P, SMPD3, AC099521.3, CYB5B, AARS1, DDX19B, VAC14, HYDIN, IST1, DHODH, DHX38, TXNL4B, ZFHX3-AS1, LINC01572, RFWD3, TMPOP2, WDR59, AC009054.1, TMEM170A, ENSG00000261717, ENSG00000291051, MON1B, WWOX, LINC01229, MAFTRR,
CMC2, CENPN, ENSG00000286221, C16orf46, ENSG00000245059, GCSH, ENSG00000260643, ENSG00000284512, GAN, ENSG00000289067, MEAK7, COTL1, GINS2, C16orf95, C16orf95-DT, ZCCHC14, ZCCHC14-DT, MVD, SNAI3-AS1, ANKRD11, ENSG00000197912, RPL13, ENSG00000200084, FANCA, TUBB3,
AC092143.2, PRDM7, SLC43A2, PRPF8, AC130343.2, WDR81, MIR22HG, MNT, METTL16, CTNS, SHPK, ENSG00000262304, EMC6, TAX1BP3, CAMKK1, ARRB2, SPAG7, AC004771.4, NUP88, RPAIN, DERL2, MIS12, PIMREG, ENSG00000215067, RNASEK,
SLC16A13, DLG4, PHF23, GABARAP, ENSG00000279641, NLGN2, TMEM256, ENSG00000262481, TMEM102, CHRNB1, ZBTB4, ENSG00000181222, EIF4A1, ENSG00000264772, FXR2, WRAP53, TP53, DNAH2, ENSG00000288748, ENSG00000288929, CNTROB, TRAPPC1, AC129492.2, ALOXE3, PER1,
SNORD118, BORCS6, AURKB, SLC25A35, MYH10, ZNF18, ENSG00000289910, ELAC2, HS3ST3B1, TEKT3, ENSG00000251537, AC005324.5, TTC19, ZSWIM7, UBB, SNHG29, ENSG00000277108, ZNF287, ZNF624, AC098850.2, MPRIP, AC104024.4, COPS3, DRC3, TOM1L2,
GID4, ATPAF2, DRG2, ALKBH5, MIEF2, SMCR8, TOP3A, PRPSAP2, ENSG00000289213, B9D1, MAPK7, ALDH3A2, Y_RNA, ENSG00000233098, CCDC144NL, USP22, DHRS7B, ENSG00000289453, MAP2K3, AC129926.2, TMEM97, PIGS, SPAG5, ENSG00000227543, FAM222B,
ERAL1, PHF12, NUFIP2, CPD, ENSG00000264538, ENSG00000290928, TEFM, C17orf75, SLFN5, AC022916.1, ENSG00000289211, SLFN12, ENSG00000267321, TAF15, AC015849.2, ZNHIT3, GGNBP2, ACACA, PSMB3, PIP4K2B, ENSG00000280177, FBXL20, AC005288.1, ORMDL3, LRRC3C,
AC090844.2, PSMD3, MED24, CDC6, RARA, ENSG00000287644, TOP2A, CCR7, EIF1, JUP, ACLY, NKIRAS2, DNAJC7, RAB5C, ENSG00000267261, ENSG00000267658, STAT3, NAGLU, ENSG00000266929, COASY, MLX, PSMC3IP, AC067852.5, PLEKHH3, VPS25,
RPL27, BRCA1, NBR2, NBR1, ENSG00000267002, ENSG00000267340, ENSG00000279602, DHX8, ETV4, DUSP3, MPP2, ATXN7L3, GRN, FZD2, KIF18B, ENSG00000267334, NMT1, DCAKD, ACBD4, HEXIM1, AC142472.1, HEXIM2, ENSG00000224505, MAP3K14, LINC02210,
LINC02210-CRHR1, KANSL1, KANSL1-AS1, ARL17B, ENSG00000262879, KPNB1, KPNB1-DT, SP2, ENSG00000264920, PNPO, ENSG00000234494, CDK5RAP3, NFE2L1, NFE2L1-DT, SNX11, ATP5MC1, PHB1, SLC35B1, AC015795.1, FAM117A, KAT7, PDK2, COL1A1, CACNA1G, TOB1,
TOB1-AS1, SPAG9, MBTD1, UTP18, TOM1L1, COIL, SCPEP1, AKAP1, AKAP1-DT, MSI2, ENSG00000286732, ENSG00000280028, SRSF1, ENSG00000266086, ENSG00000279069, DYNLL2, DYNLL2-DT, MTMR4, ENSG00000289147, LOC124904154, ENSG00000290039, TRIM37, LOC124904039, PRR11, SKA2,
YPEL2, VMP1, PTRH2, LOC100996660, AC025048.7, USP32, PPM1D, BCAS3, AC005746.1, TBX2, AC005746.2, ENSG00000267280, BRIP1, MED13, ENSG00000289293, DCAF7, ENSG00000288894, MAP3K3, STRADA, SMARCD2, SNORD104, SNHG25, SNORA50C, ENSG00000281311, TEX2,
POLG2, DDX5, CEP95, KPNA2, WIPI1, PRKAR1A, KCNJ2, SOX9-AS1, SOX9, NHERF1, ENSG00000266036, MIR3615, NAT9, SLC38A12, FDXR, ATP5PD, KCTD2, JPT1, SUMO2, MRPS7, GGA3, SLC25A19, GRB2, ENSG00000265342, TMEM94,
CASKIN2, TSEN54, RECQL5, SAP30BP, H3-3B, UNK, MIR4738, WBP2, FOXJ1, RNF157-AS1, RNF157, UBALD2, PRCD, LOC105274304, JMJD6, METTL23, MFSD11, MIR636, SRSF2, TNRC6C, TK1, AFMID, LGALS3BP, ENGASE, CBX8,
BAIAP2, BAIAP2-DT, CEP131, TEPSIN, NDUFAF8, SLC38A10, RENO1, BAHCC1, ENSG00000278200, ENSG00000289140, CCDC137, OXLD1, HGS, ARL16, P4HB, PCYT2, PYCR1, LRRC45, CENPX, DCXR, DCXR-DT, FASN, AC132872.1, LINC01970, NARF,
NARF-AS2, FOXK2, RAB40B, ENSG00000289945, QTGAL, METRNL, MYL12A, TGIF1, AP005202.1, ANKRD12, NDUFV2-AS1, CEP192, ENSG00000266969, ZNF519, MIB1, SLC35D4, RIOK3, TTC39C, SS18, TAF4B, MAPRE2, ZNF397, TPGS2, KIAA1328, PIK3C3,
KATNAL2, SMAD2, C18orf32, AC100778.3, MIR1539, RPL17-C18orf32, RPL17, SNORD58B, CXXC1, ME2, MEX3C, C18orf54, STARD6, TXNL1, ONECUT2, NARS1, NEDD4L, RPLP0P12, MC4R, RELCH, PIGN, VPS4B, SERPINB8, LOC105372165, TMX3,
RTTN, LOC105372180, CYB5A, ATP9B, ADNP2, TPGS1, ENSG00000266933, POLRMT, FGF22, PTBP1, TMEM259, RNU6-2, ABCA7, ENSG00000279753, GPX4, STK11, MIDN, ENSG00000288704, CIRBP, CIRBP-AS1, FAM174C, DAZAP1, RPS15, APC2, REEP6,
PCSK4, PLK5, AC027307.1, TCF3, MKNK2, AP3D1, OAZ1, ENSG00000273734, GADD45B, SLC39A3, ENSG00000267001, SGTA, ZNF555, ZNF556, ZNF57, ZNF77, ENSG00000288906, TLE6, GNA11, MFSD12, AC005786.2, HMG20B, CACTIN, PIP5K1C, DAPK3,
ZBTB7A, CREB3L3, YJU2, ENSG00000280247, MPND, CHAF1A, UBXN6, AC011498.1, HDGFL2, TIPE1, FEM1A, AC005523.1, PLIN3, UHRF1, KDM4B, PTPRS, RPL36, HSD11B1L, MICOS13, NDUFA11, VMAC, ENSG00000267314, ENSG00000267740, RFX2, MLLT1,
ALKBH7, KHSRP, TRIP10, GPR108, MIR6791, XAB2, PET100, ENSG00000268400, EVI5L, PRR36, TIMM44, AC010336.8, ELAVL1, ENSG00000289255, KANK3, RAB11B, MIR4999, RAB11B-AS1, MARCHF2, ZNF559, ZNF559-ZNF177, ZNF561, ZNF561-AS1, PIN1, PIN1-DT,
MRPL4, ICAM4-AS1, TYK2, CDKN2D, ILF3, ILF3-DT, DNM2, MIR638, TMED1, C19orf38, SPC24, RAB3D, TMEM205, CCDC159, SWSAP1, AC024575.1, PRKCSH, ODAD3, ECSIT, ZNF627, ZNF833P, ENSG00000289985, ZNF823, ZNF441, ZNF440,
ZNF700, ENSG00000267179, ZNF433-AS1, ENSG00000286098, ZNF844, ENSG00000213297, ZNF625, ZNF136, ZNF44, ZNF563, ZNF442, ZNF799, ENSG00000268744, ZNF443, ENSG00000268870, ZNF709, ENSG00000269755, ENSG00000196826, ZNF564, TNPO2, GET3, JUNB, GCDH, CALR, TRMT1,
YJU2B, ZSWIM4, DCAF15, RFX1, AC022098.4, PRKACA, ASF1B, ADGRL1-AS1, DDX39A, GIPC1, DNAJB1, TECR, MIR639, HACL2, AKAP8, AC005785.1, AKAP8L, RAB8A, FAM32A, C19orf44, CALR3, SLC35E1, LOC105372295, TMEM38A, SMIM7,
ENSG00000268790, BABAM1, ENSG00000269307, ABHD8, MRPL34, DDA1, GTPBP3, MVB12A, AC010319.3, SLC27A1, FCHO1, RPL18A, ENSG00000273654, PIK3R2, ENSG00000268173, ENSG00000269145, MPV17L2, RAB3A, AC005759.1, JUND, MIR3188, LSM4, FKBP8, COPE, DDX49,
SLC25A42, TMEM161A, ENSG00000064489, RFXANK, ENSG00000213999, BORCS8, GATAD2A, ZNF101, ENSG00000266904, ZNF56P, ZNF506, ENSG00000267581, ZNF253, ZNF93, ZNF682, ZNF90, ZNF486, ENSG00000267383, ZNF826P, ZNF737, ZNF626, ENSG00000269110, ZNF66, ZNF85, ENSG00000289297,
ZNF430, ZNF714, ZNF431, ZNF738, ZNF493, ZNF429, ZNF100, ZNF43, ZNF492, ZNF730, ZNF724, ZNF91, ZNF675, ZNF681, RPSA2, ZNF726, DPY19L3, DPY19L3-DT, ANKRD27, RGS9BP, CEP89, FAAP24, ENSG00000289378, CEBPG, RBM42,
COX6B1, IGFLR1, LIN37, HSPB6, PROSER3, ARHGAP33, SDHAF1, ALKBH6, ENSG00000248101, LOC101927572, WDR62, THAP8, TBCB, POLR2I, LINC00665, ZNF790-AS1, ZNF790, ZNF585B, LINC01535, ZNF875, ZNF570, ZNF569, DPF1, TSLIG3C, HNRNPL

Transcription factor: IRF3 (interferon regulatory factor 3)
